beclomethasone
Homo sapiens, DSigDB

Evidence: approved drug, PubChem bioassay activity

Targets (11):
- AR (androgen receptor): Ratio Potency (uM) 0.0119856 uM; Potency 0.012 uM; Potency 0.0126 uM; Potency 0.0473 uM
- CFTR (CF transmembrane conductance regulator)
- CYP1A2 (cytochrome P450 family 1 subfamily A member 2)
- CYP2C19 (cytochrome P450 family 2 subfamily C member 19)
- CYP2C9 (cytochrome P450 family 2 subfamily C member 9)
- CYP2D6 (cytochrome P450 family 2 subfamily D member 6 (gene/pseudogene))
- CYP3A4 (cytochrome P450 family 3 subfamily A member 4)
- HIF1A (hypoxia inducible factor 1 subunit alpha): Potency 1.0 uM
- IL1B (interleukin 1 beta)
- NFE2L2 (NFE2 like bZIP transcription factor 2): Potency 0.0146 uM
- NR3C1 (nuclear receptor subfamily 3 group C member 1): IC50 0.00823 uM; Ratio Potency (uM) 0.0330007 uM; Potency 0.0355 uM
